Organism: Homo sapiens
Source: singleCellBase
Tissue: Thymus

Markers, PMID 32079746 (20):
APOE, AQP3, BST2, CALML3, CCL19, CH25H, CLU, CPE, CXCL14, FN1, IFITM3, IGFBP5, KRT14, KRT15, KRT17, KRT19, KRT5, PTGDS, SAA1, TSC22D1

Cell type: Mtec(i), Thymus
Papers: A cell atlas of Human thymic development defines T cell repertoire formation
